PCMT1 (Homo sapiens): relations recorded in curated interaction databases

PCMT1 interacts with AAR2 (BioGRID) [PMID 28515276]; ABI1 (IntAct/BioGRID) [PMID 26186194, 28514442]; ABI2 (IntAct/BioGRID) [PMID 26186194, 28514442, 33961781]; AGR2 (BioGRID) [PMID 31436131]; AGTR1 (IntAct/BioGRID) [PMID 28298427]; AIMP2 (IntAct/BioGRID) [PMID 25416956, 31792442, 35546148]; AKAP13 (BioGRID) [PMID 32203420]; AKR1B1 (BioGRID) [PMID 26344197]; AKR1C2 (BioGRID) [PMID 26344197]; ALDH16A1 (IntAct/BioGRID) [PMID 26186194, 28514442, 33961781]; ANG (IntAct) [PMID 28777577]; APBB2 (IntAct) [PMID 32814053]; APOA1 (IntAct/HPRD) [PMID 16169070]; APOE (BioGRID) [PMID 21163940]; ARHGAP11B (IntAct/BioGRID) [PMID 32203420]; ARHGAP24 (BioGRID) [PMID 32203420]; ARHGAP29 (BioGRID) [PMID 32203420]; ARHGEF10L (BioGRID) [PMID 32203420]; ATG5 (IntAct) [PMID 17353931]; ATP6V1B2 (BioGRID) [PMID 22939629]; ATXN1 (IntAct/BioGRID) [PMID 25959826, 32814053]; ATXN3 (BioGRID) [PMID 30455355]; AURKA (BioGRID) [PMID 23443559]; BAG1 (BioGRID) [PMID 34428256]; BAP1 (BioGRID) [PMID 34591877, 35446349].
PCMT1 interacts with BCOR (BioGRID) [PMID 26687479]; BICD2 (BioGRID) [PMID 28718761]; BIRC3 (BioGRID) [PMID 30948266]; BMI1 (IntAct) [PMID 34316702]; BRCA1 (BioGRID) [PMID 26831064]; BRD4 (BioGRID) [PMID 32416067]; BTRC (BioGRID) [PMID 36199071]; C11orf54 (BioGRID) [PMID 26344197]; CAND1 (IntAct/BioGRID) [PMID 21145461]; CCNF (BioGRID) [PMID 36114006]; CCR2 (IntAct/BioGRID) [PMID 28298427]; CD40 (IntAct) [PMID 17353931]; CDC34 (BioGRID) [PMID 29564676]; CDH1 (BioGRID) [PMID 25468996]; CDK2 (BioGRID) [PMID 21319273]; CFTR (IntAct/BioGRID) [PMID 17110338, 26618866, 29924966, 36012204]; CHD3 (IntAct/BioGRID/HPRD) [PMID 16169070]; CHMP4B (BioGRID) [PMID 31586073]; CIT (BioGRID) [PMID 31586073]; CLP1 (IntAct/BioGRID) [PMID 32296183]; COL26A1 (IntAct) [PMID 32814053]; COPS5 (IntAct/BioGRID) [PMID 21145461, 31950832]; COPS7B (IntAct/BioGRID) [PMID 28514442, 33961781]; COX17 (BioGRID) [PMID 26344197]; CREBBP (HPRD) [PMID 11912212].
PCMT1 interacts with CRIP1 (BioGRID) [PMID 26344197]; CSNK1E (IntAct/BioGRID) [PMID 26186194, 28514442, 33961781]; CSTB (BioGRID) [PMID 26344197]; CUL1 (IntAct/BioGRID) [PMID 21145461]; CUL2 (IntAct/BioGRID) [PMID 21145461]; CUL3 (IntAct/BioGRID) [PMID 21145461]; CUL7 (BioGRID) [PMID 24711643]; CYB5R4 (BioGRID) [PMID 35831314]; CYSLTR2 (IntAct/BioGRID) [PMID 28298427]; DDRGK1 (BioGRID) [PMID 32807901]; DEGS1 (IntAct) [PMID 17353931]; DERA (IntAct/BioGRID) [PMID 26186194, 28514442, 33961781]; DLD (IntAct/BioGRID) [PMID 29128334]; DLG4 (IntAct/BioGRID) [PMID 21653829]; DLST (IntAct/BioGRID) [PMID 29128334]; DMWD (IntAct) [PMID 32814053]; DNM1L (IntAct/BioGRID) [PMID 29128334]; DOCK8 (IntAct/BioGRID) [PMID 32203420]; DPP4 (BioGRID) [PMID 34709727]; DPPA4 (BioGRID) [PMID 26687479]; DTYMK (IntAct/BioGRID) [PMID 26186194, 28514442, 33961781]; DUSP13A (BioGRID) [PMID 27432908]; DUSP13B (BioGRID) [PMID 27432908]; DYRK1A (BioGRID) [PMID 30773093]; DYRK2 (IntAct/BioGRID) [PMID 19287380, 32707033].
PCMT1 interacts with EEA1 (IntAct/BioGRID) [PMID 29568061]; EFTUD2 (BioGRID) [PMID 28515276]; EIF1B (IntAct/BioGRID) [PMID 17353931]; EN1 (IntAct/BioGRID) [PMID 35140242]; ENO1 (BioGRID) [PMID 26344197]; ENO2 (BioGRID) [PMID 26344197]; EPB41 (IntAct) [PMID 17353931]; ESR2 (BioGRID) [PMID 29509190]; ETFA (BioGRID) [PMID 26344197]; EZH2 (BioGRID) [PMID 36517590]; FAM136A (BioGRID) [PMID 35831314]; FBXO43 (BioGRID) [PMID 34645483]; FN1 (BioGRID) [PMID 19738201]; FOLR1 (BioGRID) [PMID 34185411]; GABARAPL2 (IntAct) [PMID 17353931, 20562859]; GDI1 (BioGRID) [PMID 22939629]; GRB2 (IntAct) [PMID 12577067]; HAGH (BioGRID) [PMID 35831314]; HDAC5 (BioGRID) [PMID 21081666]; HDAC6 (BioGRID) [PMID 26643866, 35676659]; HEXIM1 (BioGRID) [PMID 29845934]; HLA-B (IntAct) [PMID 17353931]; HNF1B (IntAct/BioGRID) [PMID 35140242]; HNF4A (BIND/IntAct/BioGRID) [PMID 14988562, 35140242]; HSD17B10 (IntAct/BioGRID) [PMID 29128334].
PCMT1 interacts with HSPA1A (BioGRID) [PMID 32687490]; HSPA1B (BioGRID) [PMID 32687490]; HSPA7 (BioGRID) [PMID 32687490]; HSPA8 (BioGRID) [PMID 32687490]; HUWE1 (BioGRID) [PMID 25147182]; IKBKE (IntAct) [PMID 17353931]; IQCB1 (IntAct/BioGRID) [PMID 32296183]; ITFG1 (BioGRID) [PMID 25437307]; ITGA4 (BioGRID) [PMID 22623428]; ITSN1 (BioGRID) [PMID 32203420]; JUN (IntAct) [PMID 25609649]; KBTBD4 (BioGRID) [PMID 33417871]; KBTBD6 (IntAct/BioGRID) [PMID 26186194, 28514442, 33961781]; KBTBD7 (IntAct/BioGRID) [PMID 26186194, 28514442, 33961781]; KCTD3 (IntAct/BioGRID) [PMID 26186194, 28514442, 33961781]; KHSRP (BioGRID) [PMID 35831314]; KIF14 (BioGRID) [PMID 31586073]; KIF1B (IntAct) [PMID 32814053]; KIF20A (BioGRID) [PMID 31586073]; KIF23 (BioGRID) [PMID 31586073]; KLC3 (IntAct/BioGRID) [PMID 26496610]; KLF11 (IntAct) [PMID 32814053]; KLHL18 (IntAct/BioGRID) [PMID 26186194, 28514442, 33961781]; KLHL20 (IntAct/BioGRID) [PMID 26186194, 28514442]; KLHL24 (IntAct/BioGRID) [PMID 26186194, 28514442, 33961781].
PCMT1 interacts with KLHL26 (BioGRID) [PMID 26186194]; KLHL42 (IntAct/BioGRID) [PMID 26186194, 28514442, 33961781]; LARP7 (BioGRID) [PMID 29845934]; LDHAL6A (BioGRID) [PMID 26344197]; LDHB (BioGRID) [PMID 26344197]; LMNA (IntAct/BioGRID) [PMID 22412018, 29568061]; LRRK2 (BioGRID) [PMID 31046837]; MAN2C1 (IntAct/BioGRID) [PMID 26186194, 28514442, 33961781]; MAP1LC3A (IntAct) [PMID 20562859]; MAP1LC3B (IntAct) [PMID 20562859]; MAP4K2 (BioGRID) [PMID 32640226]; MAP4K5 (BioGRID) [PMID 32640226]; MAPT (IntAct) [PMID 35063084]; MATR3 (BioGRID) [PMID 29884807]; MAX (BIND) [PMID 12808131]; MCC (IntAct) [PMID 17353931]; MCM2 (BioGRID) [PMID 25963833]; MIF (BioGRID) [PMID 26344197]; MOB3C (BioGRID) [PMID 37536630]; MTAP (BioGRID) [PMID 26344197]; MYC (BIND/BioGRID) [PMID 12808131, 29467282, 35013218, 36424410]; MYCN (BioGRID) [PMID 35013218]; MYOD1 (IntAct/BioGRID) [PMID 35140242]; NAA40 (BioGRID) [PMID 33916271]; NANOG (BioGRID) [PMID 26687479].
PCMT1 interacts with NANS (BioGRID) [PMID 22939629]; NDUFS1 (IntAct) [PMID 32814053]; NFKB1 (IntAct) [PMID 25609649]; NFX1 (BioGRID) [PMID 31059266]; NFYC (IntAct/BioGRID) [PMID 35140242]; NHLH1 (IntAct/BioGRID) [PMID 35140242]; NOTCH2 (BioGRID) [PMID 22939629]; NTRK1 (BioGRID) [PMID 25921289]; OBSL1 (BioGRID) [PMID 24711643]; PAK2 (IntAct) [PMID 17353931]; PAX6 (IntAct/BioGRID) [PMID 35140242]; PCGF1 (BioGRID) [PMID 26687479]; PCNA (IntAct) [PMID 26030842]; PDPR (IntAct/BioGRID) [PMID 26186194, 28514442, 33961781]; PFDN2 (BioGRID) [PMID 22939629]; PIAS1 (BioGRID) [PMID 34537242]; PIH1D1 (BioGRID) [PMID 28515276]; PLEKHA4 (BioGRID) [PMID 31091453]; POT1 (BioGRID) [PMID 20811636]; POU5F1 (BioGRID) [PMID 26687479]; PPIH (BioGRID) [PMID 22939629]; PPP2R2B (IntAct) [PMID 19156129]; PPT1 (BioGRID) [PMID 26217791]; PRC1 (BioGRID) [PMID 31586073]; PRDX2 (BioGRID) [PMID 26344197].
PCMT1 interacts with PRKN (BioGRID) [PMID 32929329, 35256949]; PRMT1 (BioGRID) [PMID 34728620]; PRPF8 (BioGRID) [PMID 28515276]; PRPS1 (IntAct) [PMID 32814053]; PSMB7 (BioGRID) [PMID 22939629]; PTPDC1 (BioGRID) [PMID 27432908]; PTPN1 (BioGRID) [PMID 27432908]; PTPRB (IntAct) [PMID 28330616]; PTPRE (BioGRID) [PMID 28330616]; PYCR3 (IntAct/BioGRID) [PMID 26186194, 28514442, 33961781]; RAB11FIP5 (BioGRID) [PMID 31536960]; RAB25 (BioGRID) [PMID 37232246]; RAB3IP (IntAct/BioGRID) [PMID 26186194, 28514442, 33961781]; RAB5A (IntAct/BioGRID) [PMID 29568061]; RAD23A (BioGRID) [PMID 22939629]; RBBP8 (BioGRID) [PMID 31636387]; RC3H1 (BioGRID) [PMID 30209976]; RECQL4 (BioGRID) [PMID 29229926]; RELB (BioGRID) [PMID 27609421]; RIN3 (BioGRID) [PMID 32552912]; RIPK2 (IntAct) [PMID 17353931]; RMC1 (IntAct/BioGRID) [PMID 26186194, 28514442, 33961781]; RNF123 (BioGRID) [PMID 29676528]; RNF41 (BioGRID) [PMID 29560723]; RPIA (IntAct/BioGRID) [PMID 25416956, 26186194, 28514442, 32296183, 33961781].
PCMT1 interacts with RPS6KB2 (BioGRID) [PMID 25324306]; RRM2 (BioGRID) [PMID 22939629]; RUFY1 (BioGRID) [PMID 36282215]; SCYL2 (BioGRID) [PMID 26344197]; SDHAF2 (BioGRID) [PMID 22939629]; SEC24A (BioGRID) [PMID 22939629]; SH3BGRL (BioGRID) [PMID 35831314]; SH3RF2 (BioGRID) [PMID 24130170]; SHKBP1 (IntAct/BioGRID) [PMID 26186194, 28514442, 33961781]; SMARCB1 (IntAct) [PMID 30108113]; SNAI1 (BioGRID) [PMID 29331416]; SNCA (BioGRID) [PMID 36634849]; SNX3 (BioGRID) [PMID 35831314]; SOD1 (IntAct/BioGRID) [PMID 26344197, 29128334]; SOX2 (BioGRID) [PMID 34732716]; SPR (BioGRID) [PMID 26344197]; SPRED1 (IntAct) [PMID 32814053]; SSH3 (BioGRID) [PMID 27432908]; STAU1 (BioGRID) [PMID 36232890]; SVIL (BioGRID) [PMID 22939629]; SWSAP1 (IntAct) [PMID 31665741]; TAAR1 (IntAct/BioGRID) [PMID 28298427]; TAF1 (BIND) [PMID 12808131]; TAF15 (BioGRID) [PMID 29884807]; TERF1 (BioGRID) [PMID 20811636].
PCMT1 interacts with TERF2 (BioGRID) [PMID 20811636]; TET2 (BioGRID) [PMID 29735542]; TFCP2 (BioGRID) [PMID 31501420]; TIMP2 (IntAct) [PMID 17353931]; TKT (BioGRID) [PMID 26344197]; TMEM102 (IntAct/BioGRID) [PMID 26186194, 28514442, 33961781]; TMEM106B (BioGRID) [PMID 33545068]; TNIK (IntAct) [PMID 17353931]; TP53 (BioGRID) [PMID 23443559]; TP53BP1 (BioGRID) [PMID 22990118]; TPM4 (BioGRID) [PMID 22939629]; TRAF6 (IntAct) [PMID 17353931]; TRAP1 (BioGRID) [PMID 26344197]; TRIM25 (BioGRID) [PMID 29117863]; TRIM31 (BioGRID) [PMID 34650049]; TRIM37 (BioGRID) [PMID 33194618]; TRIM67 (BioGRID) [PMID 36215168]; UBC (BioGRID) [PMID 16196087, 27182664]; UBE2C (BioGRID) [PMID 22939629]; UBE2M (BioGRID) [PMID 28581483]; UCHL3 (BioGRID) [PMID 22939629]; UFC1 (BioGRID) [PMID 26344197]; UFL1 (BioGRID) [PMID 32807901]; VCAM1 (IntAct/BioGRID) [PMID 19738201, 22623428]; VHL (IntAct/BioGRID) [PMID 17353931].
PCMT1 interacts with VIRMA (BioGRID) [PMID 29507755]; VKORC1 (BioGRID) [PMID 21103663]; WEE2-AS1 (BioGRID) [PMID 36123327]; WFS1 (IntAct) [PMID 32814053]; YAP1 (BioGRID) [PMID 31501420]; YDJC (IntAct/BioGRID) [PMID 26186194, 28514442, 33961781]; YKT6 (BioGRID) [PMID 26344197]; ZBTB18 (IntAct/BioGRID) [PMID 36414381]; ZRANB1 (BioGRID) [PMID 35944360]; ZRANB2 (BioGRID) [PMID 22939629].